Nadolol Action Pathway
Rattus norvegicus, PathWhiz, Enrichment Map gene sets

Identifier: PW000371
Note: members projected from human orthologs

Genes (39):
Abcc8, Abcc9, Adrb1, Atp1a1, Atp1a2, Atp1a3, Atp1a4, Atp1b1, Atp1b2, Atp1b3, Atp2a2, Cacna1c, Cacna1g, Cacna1h, Cacna2d2, Cacnb1, Chrm2, Dlg1, Fxyd2, Hcn4, Kcna5, Kcnd3, Kcne1, Kcne2, Kcnh2,
Kcnj11, Kcnj2, Kcnj3, Kcnj4, Kcnj5, Kcnj8, Kcnk1, Kcnq1, Prkaca, Scn5a, Slc8a1, Snta1, Sntb1, Tpm2
